# microtubule polymerization or depolymerization (GO:0031109)

Organism: Caenorhabditis elegans
Source: WormEnrichr library GO Biological Process GeneRIF
Set type: genes linked to the term through PubMed papers that mention both

Genes (25):
- ced-10 (Ras-related protein ced-10)
- unc-78 (Actin-interacting protein 1)
- spd-1 (Protein regulator of cytokinesis 1)
- epn-1 (ENTH domain-containing protein)
- unc-6 (Netrin unc-6)
- ran-1 (GTP-binding nuclear protein ran-1)
- chc-1 (putative clathrin heavy chain 1)
- ska-1 (SKA complex subunit 1)
- cls-3 (Protein CLASP-3)
- cls-1 (Protein CLASP-1)
- unc-87 (Protein unc-87)
- mig-10 (Abnormal cell migration protein 10)
- rad-51 (DNA repair protein RAD51 homolog)
- ptrn-1 (Patronin (microtubule-binding protein) homolog)
- hcp-1 (HoloCentric chromosome binding Protein)
- hcp-2 (HoloCentric chromosome binding Protein)
- zyg-8 (Serine/threonine-protein kinase zyg-8)
- arp-6 (Actin-like protein C08B11.6)
- tmd-2 (Tropomodulin)
- cls-2 (Protein CLASP-2;TOG domain-containing protein)
- aipl-1 (Anaphase-promoting complex subunit 4-like WD40 domain-containing protein)
- dhc-3 (Dynein Heavy Chain)
- unc-60 (Actin-depolymerizing factor 2)
- bmk-1 (Kinesin-like protein)
- pfn-1 (Profilin-1)
